age related macular degeneration
Homo sapiens, Rat Genome Database disease ontology annotations

A degeneration of macula and posterior pole that is characterized by a loss of vision in the center of the visual field (the macula) resulting from damage to the retina and resulting in blurring of the sharp central vision.

Identifier: DOID:10871
Synonyms: age related maculopathies; age related maculopathy; senile macular degeneration; senile macular retinal degeneration
Parent terms: is a autosomal dominant disease; is a degeneration of macula and posterior pole
Child terms with annotated genes: Stargardt disease (20); age related macular degeneration 1 (7); age related macular degeneration 2 (2); age related macular degeneration 4 (1); age related macular degeneration 6 (1); age related macular degeneration 7 (4); age related macular degeneration 8 (1); age related macular degeneration 9 (1); age related macular degeneration 11 (1); age related macular degeneration 12 (1); age related macular degeneration 13 (1); age related macular degeneration 14 (4); age related macular degeneration 15 (1); age related macular degeneration 5 (1); age related macular degeneration 3 (1)
Evidence codes: IAGP association of genotype and phenotype; ISS sequence or structural similarity

Genes annotated directly (4):
- ABCA4 (ATP binding cassette subfamily A member 4): IAGP from ClinVar PMID:10090887; IAGP from ClinVar PMID:10413692; IAGP from ClinVar PMID:10458172; 26 more
- FBLN5 (fibulin 5): IAGP from ClinVar PMID:16652333
- HTRA1 (HtrA serine peptidase 1): susceptibility, IAGP PMID:22618592
- MT-TL1 (mitochondrially encoded tRNA leucine 1 (UUA/G)): IAGP from ClinVar PMID:10799437

Genes annotated directly: ISS from MouseDO (4):
CCL2, CCR2, CD46, PPARGC1A

Further genes annotated to more specific terms (38):
ABCB4 APOE ARMS2 BEST1 C2 C3 C9 CFB CFH CFHR1 CFHR3 CFI CNGB3 COL2A1 CRB1 CRX CRYBA1 CST3 CX3CR1 DCT ELAC2 ELOVL4 ERCC6 FGFR1 FLVCR1
HMCN1 LOC126805794 LRIT3 MC1R PROM1 PRPH2 RAX2 RDH8 RP1L1 RP2 SKI SNRNP200 VLDLR
